Organism: Homo sapiens
Source: Enrichr library Rare Diseases GeneRIF ARCHS4 Predictions
Set type: genes associated with a disease
Resource: https://www.ncbi.nlm.nih.gov/gene/about-generif

Genes (200):
ABCD1, ACSL1, ADGRE2, ADORA2A, AMPD3, ANPEP, ANXA11, AOAH, AP5B1, APOBR, APOL3, APOL6, AQP9, ARAP1, ARHGAP27, ARHGAP31, ARHGEF11, ARHGEF2, BCL3, C1QC, C3AR1, CASP5, CCR1, CCR5, CCRL2,
CD274, CD4, CD40, CD68, CEBPB, CHMP4B, CHST15, CREG1, CTDSP1, CTSA, CTSH, CTSS, CTSZ, CXCL16, CYTH1, CYTH4, DHX58, DNM2, DRAM1, DTX3L, EFHD2, EHBP1L1, EHD1, ELF4, ELL,
EMILIN2, EML3, FBRS, FCGRT, FLVCR2, FMNL1, FOSL2, FURIN, GAA, GAK, GBP2, GNAI2, GNS, GPR132, GPR84, GRAMD1A, GRINA, GRN, H6PD, HCK, HCLS1, HELZ2, HLA-A, HLA-B, HLA-E,
ICAM1, IER3, IFNGR2, IGF2R, IL10RA, IL13RA1, IL1RN, IL4R, IL6R, IRAK2, IRF1, ISY1-RAB43, ITGAX, KHNYN, KLF13, LACTB, LAMP1, LAP3, LAPTM5, LCP2, LGALS9, LILRB1, LILRB2, LILRB3, LILRB4,
LITAF, LRP10, LYN, MAN2B1, MAPKAPK2, METRNL, MGAT1, MMP19, MOB3C, MSC, MVP, MX2, MYO9B, N4BP1, NCF2, NFKB1, NFKB2, NINJ1, NLRC5, NOD2, NUCB1, OGFR, OSCAR, PARP10, PARP12,
PARP14, PFKFB3, PIK3AP1, PIK3R5, PILRA, PIM3, PLAUR, PLEKHM2, PLEKHO2, PML, PPP1R18, PRKCD, PSAP, PTPN1, RAB35, RAB5C, RAPGEF1, RASSF5, RELB, RHOG, RIPK1, RNF19B, RPS6KA1, RXRA, SBNO2,
SDF4, SECTM1, SIGLEC1, SIGLEC9, SIRPA, SLAMF7, SLC15A3, SLC43A2, SOCS3, SOD2, SPHK1, SPI1, SPSB1, SQOR, SRC, STAT3, STAT6, STK40, STX11, SUN2, SUSD6, TAP1, TBC1D2B, TCIRG1, TEP1,
TGFB1, TGOLN2, THEMIS2, TICAM1, TLN1, TLR2, TLR8, TMBIM1, TMEM127, TNFAIP2, TNFRSF14, TNFRSF1A, TNFRSF1B, TNIP1, TOM1, TPP1, TRAF1, TRIM25, TYMP, UNC93B1, VASP, WDR81, ZC3H12A, ZDHHC5, ZNFX1

Gene set: Uveal diseases
